# RORA-AS2

Organism: Homo sapiens
Source: Enrichr library lncHUB lncRNA Co-Expression
Set type: genes whose expression correlates most with the named gene across public RNA-seq samples
Resource: https://amp.pharm.mssm.edu/lnchub/

Genes (100):
- ADAM20 (ADAM metallopeptidase domain 20)
- ALMS1 (ALMS1 centrosome and basal body associated protein)
- ANKAR (ankyrin and armadillo repeat containing)
- ANKRD26 (ankyrin repeat domain 26)
- ANKRD30A (ankyrin repeat domain 30A)
- ANKRD36 (ankyrin repeat domain 36)
- ANKRD36B (ankyrin repeat domain 36B)
- ARID2 (AT-rich interaction domain 2)
- ASH1L (ASH1 like histone lysine methyltransferase)
- BDP1 (BDP1 general transcription factor IIIB subunit)
- BIRC6 (baculoviral IAP repeat containing 6)
- BLTP1 (bridge-like lipid transfer protein family member 1)
- BRWD1 (bromodomain and WD repeat domain containing 1)
- C11orf65 (chromosome 11 open reading frame 65)
- CCDC7 (coiled-coil domain containing 7)
- CDR1 (cerebellar degeneration related 1)
- CEP350 (centrosomal protein 350)
- CHD2 (chromodomain helicase DNA binding protein 2)
- CPLANE1 (ciliogenesis and planar polarity effector complex subunit 1)
- DNAH14 (dynein axonemal heavy chain 14)
- DUX4 (double homeobox 4)
- ELK4 (ETS transcription factor ELK4)
- ELOA3BP (elongin A3 family member B, pseudogene)
- ELOA3P (elongin A3, pseudogene)
- ERCC6L2 (ERCC excision repair 6 like 2)
- ETDC (embryonic testis differentiation homolog C)
- GARIN6 (golgi associated RAB2 interactor family member 6)
- GPR52 (G protein-coupled receptor 52)
- GREB1L (GREB1 like retinoic acid receptor coactivator)
- HAPSTR1 (HUWE1 associated protein modifying stress responses)
- HMBOX1 (homeobox containing 1)
- KIAA0825 (KIAA0825)
- KIAA1328 (KIAA1328)
- KMT2C (lysine methyltransferase 2C)
- LRP1B (LDL receptor related protein 1B)
- MBD5 (methyl-CpG binding domain protein 5)
- MON2 (MON2 regulator of endosome-to-Golgi trafficking)
- MTX3 (metaxin 3)
- NBPF19 (NBPF member 19)
- NEK10 (NIMA related kinase 10)
- NFIA (nuclear factor I A)
- NOTCH2NLA (notch 2 N-terminal like A)
- OCLM
- OR11H1 (olfactory receptor family 11 subfamily H member 1)
- OR11H12 (olfactory receptor family 11 subfamily H member 12)
- OR13G1 (olfactory receptor family 13 subfamily G member 1)
- OR14A2 (olfactory receptor family 14 subfamily A member 2)
- OR14K1 (olfactory receptor family 14 subfamily K member 1)
- OR1L4 (olfactory receptor family 1 subfamily L member 4)
- OR1L6 (olfactory receptor family 1 subfamily L member 6)
- OR51F2 (olfactory receptor family 51 subfamily F member 2)
- OR51I2 (olfactory receptor family 51 subfamily I member 2)
- OR52B6 (olfactory receptor family 52 subfamily B member 6)
- OR5P2 (olfactory receptor family 5 subfamily P member 2)
- PATJ (PATJ crumbs cell polarity complex component)
- PBOV1 (prostate and breast cancer overexpressed 1)
- PHC3 (polyhomeotic homolog 3)
- POTED (POTE ankyrin domain family member D)
- POTEG (POTE ankyrin domain family member G)
- POTEI (POTE ankyrin domain family member I)
- POU5F2 (POU domain class 5, transcription factor 2)
- PRSS48 (serine protease 48)
- RC3H1 (ring finger and CCCH-type domains 1)
- RGPD6 (RANBP2 like and GRIP domain containing 6)
- RORA (RAR related orphan receptor A)
- SETBP1 (SET binding protein 1)
- SHPRH (SNF2 histone linker PHD RING helicase)
- SPATA31G1 (SPATA31 subfamily G member 1)
- STH (saitohin)
- TAS2R13 (taste 2 receptor member 13)
- TAS2R19 (taste 2 receptor member 19)
- TAS2R3 (taste 2 receptor member 3)
- TAS2R30 (taste 2 receptor member 30)
- TAS2R31 (taste 2 receptor member 31)
- TAS2R39 (taste 2 receptor member 39)
- TAS2R4 (taste 2 receptor member 4)
- TAS2R50 (taste 2 receptor member 50)
- TNRC6B (trinucleotide repeat containing adaptor 6B)
- TTC6 (tetratricopeptide repeat domain 6)
- UBN2 (ubinuclein 2)
- ULK4 (unc-51 like kinase 4)
- USF3 (upstream transcription factor family member 3)
- USP17L2 (ubiquitin specific peptidase 17 like family member 2)
- USP17L7 (ubiquitin specific peptidase 17 like family member 7)
- VPS13B (vacuolar protein sorting 13 homolog B)
- ZBED6 (zinc finger BED-type containing 6)
- ZBTB20 (zinc finger and BTB domain containing 20)
- ZBTB37 (zinc finger and BTB domain containing 37)
- ZC3H6 (zinc finger CCCH-type containing 6)
- ZNF236 (zinc finger protein 236)
- ZNF407 (zinc finger protein 407)
- ZNF417 (zinc finger protein 417)
- ZNF460 (zinc finger protein 460)
- ZNF483 (zinc finger protein 483)
- ZNF484 (zinc finger protein 484)
- ZNF587B (zinc finger protein 587B)
- ZNF717 (zinc finger protein 717)
- ZNF782 (zinc finger protein 782)
- ZNF814 (zinc finger protein 814)
- ZNF91 (zinc finger protein 91)
